Organism: Rattus norvegicus
Source: miEAA, GO Annotations indirect mature

microRNAs (2):
rno-miR-27a-5p rno-miR-450a-5p

microRNA set: positive regulation of low-density lipoprotein receptor activity (GO:1905599)
